# velocardiofacial syndrome

Organism: Homo sapiens
Source: Alliance of Genome Resources disease annotations
Evidence codes: IAGP association of genotype and phenotype; IEA electronic annotation; IGI genetic interaction

A chromosomal deletion disease that has material basis in da 1.5- to 3.0-Mb hemizygous deletion of chromosome 22q11.2 and that is characterized by variable developmental problems and schizoid features. Haploinsufficiency of the TBX1 gene in particular is responsible for most of the physical malformations.

Associated genes (9):
- CHRD (chordin): implicated via orthology, IEA based on Chrd (Mmu)
- CRKL (CRK like proto-oncogene, adaptor protein): implicated via orthology, IEA based on Crkl (Mmu)
- EDNRA (endothelin receptor type A): implicated via orthology, IEA based on Ednra (Mmu)
- ESS2 (ess-2 spliceosome associated protein): implicated via orthology, IEA based on ess-2 (Cel)
- MAPK1 (mitogen-activated protein kinase 1): implicated via orthology, IEA based on Mapk1 (Mmu)
- PRICKLE1 (prickle planar cell polarity protein 1): implicated via orthology, IEA based on Prickle1 (Mmu)
- TBX1 (T-box transcription factor 1): implicated, IAGP; IGI PMID:15190012 | implicated via orthology, IEA based on Tbx1 (Mmu), tbx1 (Dre)
- TRAPPC10 (trafficking protein particle complex subunit 10): implicated via orthology, IEA based on Trappc10 (Mmu)
- UFD1 (ubiquitin recognition factor in ER associated degradation 1): implicated via orthology, IEA based on ufd-1 (Cel)

Identifier: DOID:12583
Synonyms: CHROMOSOME 22q11.2 DELETION SYNDROME; conotruncal anomaly face syndrome/velocardiofacial syndrome; deletion 22q11.2 syndrome; Shprintzen syndrome; Shprintzen VCF syndrome; VCFS
Parent terms: is a 22q11 Deletion Syndrome
